ClinVar Gene-Phenotype Associations
Organism: Homo sapiens
Source: Harmonizome
SNP-phenotype associations curated by ClinVar users from various sources

YAP1 (Coloboma, uveal, with cleft lip and palate and mental retardation)
CCM2 (Cerebral cavernous malformations 2)
CEL (Maturity-onset diabetes of the young, type 8)
SLC25A1 (Combined d-2- and l-2-hydroxyglutaric aciduria)
HOXB1 (Facial paresis, hereditary congenital, 3)
C7 (Complement component 7 deficiency; NT MGI. (Human Disease Ontology, DOID_0060300))
TBCE (Hypoparathyroidism retardation dysmorphism syndrome)
TBX5 (Holt-Oram syndrome; Holt-Oram syndrome (HOS) is the most common form of heart-hand syndrome (see this term) and is characterized by skeletal abnormalities of the upper limbs and mild-to-severe congenital cardiac defects. (Orphanet Rare Disease Ontology, Orphanet_392))
PMP22 (Hereditary liability to pressure palsies)
PLA2G6 (Iron accumulation in brain; An abnormal build up of iron (Fe) in brain tissue. (Human Phenotype Ontology, HP_0012675))
PIGW (Hyperphosphatasia with mental retardation syndrome 5)
CPT2 (CARNITINE PALMITOYLTRANSFERASE II DEFICIENCY, LETHAL NEONATAL)
RDH12 (Leber congenital amaurosis 13)
WAS (Thrombocytopenia, X-linked)
EGFR (Inflammatory skin and bowel disease, neonatal, 2)
STT3B (Congenital disorder of glycosylation type Ix)
GATA1 (GATA-1-related thrombocytopenia with dyserythropoiesis)
NPPA-AS1 (Atrial fibrillation, familial, 6)
OTOA (Deafness, autosomal recessive 22)
EPM2A (Lafora disease; OMIM mapping confirmed by DO. [SN]. (Human Disease Ontology, DOID_3534))
PDHX (Pyruvate dehydrogenase E3-binding protein deficiency; Pyruvate dehydrogenase E3-binding protein deficiency is a rare mild form of pyruvate dehydrogenase deficiency (PDHD, see this term) characterized by variable lactic acidosis and neurological dysfunction. (Orphanet Rare Disease Ontology, Orphanet_255182))
REEP2 (Spastic paraplegia 72, autosomal dominant)
HPS1 (Hermansky-Pudlak syndrome 1)
CHRNA2 (Epilepsy, nocturnal frontal lobe, type 4)
PGAM2 (Glycogen storage disease type X)
GATA4 (Testicular anomalies with or without congenital heart disease)
DLD (Maple syrup urine disease, type 3)
HSD3B2 (3 beta-Hydroxysteroid dehydrogenase deficiency)
ASXL1 (C-like syndrome)
LTBP2 (Primary open angle glaucoma; OMIM mapping confirmed by DO. [SN]. (Human Disease Ontology, DOID_1070))
